# alpha-amino acid catabolic process (GO:1901606)

Organism: Caenorhabditis elegans
Source: WormEnrichr library Coexpression Predicted GO Biological Process 2018
Set type: genes predicted for the term from their co-expression with genes already linked to it

Genes (199):
Y7A5A.1 Y32F6A.4 trak-1 asp-2 asp-6 C45E5.1 spl-1 pgp-11 kmo-1 kcc-1 aldo-1 zipt-2.1 dhs-28 fozi-1 alp-1 abhd-3.2 csq-1 klf-1 slc-36.2 nhr-8 haf-9 pmt-1 elo-3 nuo-5 tdo-2
cpna-1 gba-1 lev-11 pcp-2 hgo-1 rhr-1 abce-1 acox-1.6 wars-1 F09E5.3 nep-2 tmem-135 sma-10 gpd-2 vha-5 F56F10.1 nas-37 asp-3 tnt-2 mup-2 gfi-1 AC3.5 apy-1 inx-16 hpd-1
rps-4 pck-2 mdh-1 aagr-2 ech-5 aco-1 gas-1 pcp-3 Y70G10A.3 eelo-2 abt-4 cept-1 Y47G6A.5 adt-2 mxl-3 ldp-1 fbl-1 strt-10 B0303.11 pgp-3 daf-22 ceh-18 cth-2 nkb-3 let-754
sdha-1 sulp-7 vha-12 pbo-4 qdpr-1 K12H4.7 pat-12 hach-1 nhx-8 srdh-1 osm-11 pgm-1 snf-3 mrp-3 asp-1 catp-7 Y16B4A.2 elo-1 pcp-4 kat-1 mbl-1 pgp-12 ltah-1.2 cpz-2 gob-1
rack-1 tatn-1 mlc-2 bas-1 nspg-6 nhl-1 haao-1 prdh-1 nhr-80 sams-1 zip-3 unc-27 gpd-3 act-1 C18B2.5 act-5 phb-1 asg-2 ctsa-3.1 nhx-2 mlc-1 vha-20 C04E12.4 R07E3.1 immt-1
ctsa-2 C26B9.5 C01B10.3 sgk-1 meic-1 fshr-1 bcat-1 amt-4 ctl-2 K07E3.4 ech-7 alh-8 erm-1 etfa-1 gsnl-1 pmt-2 vha-4 ZC434.9 him-4 aagr-1 haf-4 mlt-7 elo-2 gta-1 cpr-5
got-1.2 sptl-1 C14H10.3 pde-6 mans-2 ace-2 acox-1.4 gcp-2.1 kynu-1 mrp-1 gst-42 bckd-1B T16G12.1 vha-16 oatr-1 nhx-3 pcp-1 F35C8.5 hacl-1 endu-2 vha-6 asb-2 fbp-1 tax-6 R102.4
dpyd-1 hphd-1 Y38F2AR.12 rpl-9 acs-1 unc-54 acl-7 gtl-1 kcc-2 smp-2 K02F3.2 bar-1 dhcr-24 pah-1 pept-1 cnnm-2 aqp-7 C37C3.2 C31H5.6 catp-5 tpi-1 asp-5 hyl-2 itr-1
